ZBTB44 (zinc finger and BTB domain containing 44)
Homo sapiens, ChEA3 tissue library, all tissues

Content: genes co-expressed with the factor in samples of this tissue

Co-expressed genes (300):
TERF1, L1TD1, USP44, POLR3G, SKIL, UGP2, PAWR, EIF3E, JADE1, CRIPTO3, ARFGEF1, CRIPTO, PHC1, NPM1, HELLS, ZNF121, PUS7L, INO80D, ZFP42, SHPRH, NR6A1, G3BP1, BCAT1, SLC39A10, HHLA1,
DCP2, ANKRD18CP, ATP11C, MDN1, AASS, RP11-240B13.2, MSH2, JMJD1C, KPNA4, NANOG, EIF4E, SINHCAF, GCC2, CNMD, RIF1, USP24, UBR5, SP3, FXR1, QSER1, ABHD12B, BIRC6, SCAF8, SLC7A3, XRCC5,
JARID2, DNMT3A, CPSF2, SLC16A1, FHIP1A, TBL1XR1, ARID2, ZNF732, DYRK1A, QTRT2, LSM12, ZNF518A, VSIG10, BLTP1, HAPSTR1, CARNMT1, TRIM71, PAXBP1, ANP32E, VPS13C, SRSF10, RBM26, EIF2S3, USO1, RPF2,
BAG4, XPO1, CSE1L, DCUN1D1, PPP1CB, DPPA4, MAK16, APELA, MIB1, VRTN, IREB2, CEP350, PPP6R3, PDE7A, PSIP1, SUZ12, RBM27, EIF1AX, AK4, BRWD3, DAMA-236L13.19, TOP2B, PTAR1, NUFIP2, USP25,
TLK1, EIF4B, SEPHS1, UTP20, PCNP, DNMT3B, BEND3, RESF1, PHIP, FOXN3, ZNF281, ABTB3, ATM, NAA15, PRPF40A, DCAF13, CD40LG, LARS1, PPP4R2, RMND5A, ARL5A, CDCA7L, ZMYM2, RANBP2, WASHC4,
MRPL42, NAP1L1, NLGN4X, FAM117B, ZNF587B, AEBP2, GULP1, UBA5, XPO4, SNRPN, PUM3, HSPD1, PDS5B, SATB1, USP34, MIER1, RAP2C, CSNK1A1, STK26, CCL20, TMEM33, UBE2G1, GLMN, HECTD1, STRN,
PTBP3, ARMC8, PPAT, PHACTR2, NUP54, OR10AA1P, NAE1, AGL, WDR43, LDHB, RABGAP1L, WAPL, MYB, SMAD4, TFAM, CCNC, AQR, IMPACT, ANKRD40, PPM1A, ATG2B, UBR2, NAA50, NPM1P21, BEND4,
C13orf42, NPM1P10, PSAT1, THUMPD1, CD24, VRK1, ENAH, H2BC4, KIF20B, TMX1, KRR1, HLA-DPB2, HEATR1, VPS13B, NUDT21, RB1CC1, LRBA, BRCA2, PPP1R12A, DDX17, MORF4L1, TPP2, NPM1P9, DNAJA2, RPL39L,
TET1, PCMTD1, MTA3, LRAT, MGA, C18orf54, TBC1D32, LATS1, RP11-382N13.3, CUL3, TRAPPC8, PALS2, ESCO1, SALL4, VASH2, NIPBL, EAPP, PARPBP, TRDN, ARID1B, IPO5, NSD1, ZYG11B, ZNF195, BCLAF1,
XRN2, SRSF3, SYNCRIP, MYSM1, MARCHF7, HSP90AB1, SMG1, ATP8A1, LARP4, KDM3B, ARHGAP5, LIN28A, OTUD4, MEX3C, PTPN4, PPM1B, SF3B1, RPL5, CTD-2311M21.2, SET, UBR1, RPS6, CEBPZ, PAFAH1B2, RSL24D1,
IGSF9B, AMD1, EPS15, MTHFD2, NUP155, PRADC1P1, MRE11, JPH1, HIPK3, FLVCR1, SNX13, RICTOR, ARL5B, GABPA, STRBP, NASP, PROM1, SLC38A1, G2E3, NUP107, PIKFYVE, SMC3, PDS5A, RNF113B, C8orf44,
RTRAF, MBNL1, RP11-1217F2.22, BUB3, LNPEP, PAK1IP1, ZNF93, NUP50, WDR26, CREB1, RRP15, SIRT1, ADAMTS19, SUPT16H, UBN2, TGIF2, PMAIP1, THRAP3, MTF2, PSMA3, MED28, SMARCAD1, CSNK2A1, CCNG1, PDK1
